GO term: lncRNA binding
Species: Candida parapsilosis CDC317
Database: Gene Ontology annotations
Description: Binding to a long noncoding RNA (lncRNA).
Identifier: GO:0106222
Synonyms: long noncoding RNA binding
Parent terms: is a RNA binding
Aspect: molecular function
Evidence codes: IEA electronic annotation

Genes annotated directly (1):
- CPAR2_406030 (uncharacterized protein): enables, IEA
